Disease: Popov-Chang syndrome
Species: Drosophila melanogaster
Database: Alliance of Genome Resources disease annotations
Description: An autosomal dominant intellectual developmental disorder characterized by global developmental delay and impaired intellectual development with poor or absent speech that has material basis in heterozygous mutation in the YWHAZ gene on chromosome 8q22.
Identifier: DOID:0070709
Synonyms: NEDISDF; neurodevelopmental disorder with impaired speech and dysmorphic features; POPCHAS
Parent terms: is a autosomal dominant intellectual developmental disorder; is a speech disorder
Evidence codes: IEA electronic annotation

Associated genes (1):
- 14-3-3zeta (14-3-3zeta): implicated via orthology, IEA based on YWHAZ (Hsa)
